glucose metabolic process
Macaca mulatta, Gene Ontology annotations

The chemical reactions and pathways involving glucose, the aldohexose gluco-hexose. D-glucose is dextrorotatory and is sometimes known as dextrose; it is an important source of energy for living organisms and is found free as well as combined in homo- and hetero-oligosaccharides and polysaccharides.

Identifier: GO:0006006
Synonyms: cellular glucose metabolic process; glucose metabolism
Parent terms: is a hexose metabolic process
Child terms with annotated genes: glucose catabolic process (10); gluconeogenesis (33)
Aspect: biological process
Evidence codes: IBA biological aspect of ancestor; IEA electronic annotation; ISS sequence or structural similarity

Genes annotated directly (5):
- ADPGK (ADP dependent glucokinase): involved in, IEA; IBA
- H6PD (hexose-6-phosphate dehydrogenase/glucose 1-dehydrogenase): involved in, IEA; IBA
- APOD (apolipoprotein D): involved in, IEA; ISS
- TFAP2B (transcription factor AP-2 beta): involved in, IEA; ISS
- ADIPOQ (adiponectin, C1Q and collagen domain containing): involved in, ISS

Genes annotated directly: involved in, IBA (7):
HKDC1, FBN1, GCK, FBN2, HK3, HK1, HK2

Genes annotated directly: involved in, IBA; IEA (4):
DCXR, G6PD, GALM, GDPGP1

Genes annotated directly: involved in, IEA (6):
- BRAT1 (BRCA1 associated ATM activator 1)
- GAPDH (glyceraldehyde-3-phosphate dehydrogenase)
- GAPDHS (glyceraldehyde-3-phosphate dehydrogenase, spermatogenic)
- KCNQ1 (potassium voltage-gated channel subfamily Q member 1)
- OAS1 (2'-5'-oligoadenylate synthetase 1)
- PCK1 (phosphoenolpyruvate carboxykinase 1)

Further genes annotated to more specific terms (34):
FBP2, PC, CRY1, G6PC3, ENO3, LRP5, SLC37A4, ALDOB, ENO1, LOC704249, PPARGC1A, PCK2, GOT1, MDH2, G6PC2, CRTC2, ENO2, SLC25A11, ALDOC, TPI1, ALDOA, A0A5F8A479, PGK1, A0A5F8ATV9, G6PC1,
LOC694593, PGAM2, SLC25A13, GPI, PGK2, RBP4, FBP1, pgi, PFKM
